G protein-coupled glutamate receptor signaling pathway
Homo sapiens, Harmonizome dataset GO Biological Process Annotations 2023

A series of molecular signals initiated by glutamate binding to a glutamate receptor on the surface of the target cell, and proceeding with the activated receptor promoting the exchange of GDP for GTP on the alpha-subunit of an associated heterotrimeric G-protein complex. Ends with regulation of a downstream cellular process, e.g. transcription. (Gene Ontology, GO_0007216)

Link: http://amigo.geneontology.org/amigo/term/GO_0007216
Set type: biological process
Association: gene-biological process associations from curated gene annotations
Measurement: association by literature curation

Genes (13):
GRM1 TRPM1 HOMER1 GRM8 HOMER3 GRM4 GRM5 GRM7 GRM3 GRIK3 GRM2 HOMER2 GRM6
